Relations of Homo sapiens ARHGEF3 in curated interaction databases, through Pathway Commons

ARHGEF3 interacts with APEX1 (BioGRID) [PMID 28986522]; CDC42 (IntAct) [PMID 21311754]; CEP70 (IntAct/BioGRID) [PMID 25416956, 29892012, 32296183]; DDIT4L (IntAct) [PMID 32296183]; HSF2BP (IntAct/BioGRID) [PMID 32296183]; NEK4 (IntAct/BioGRID) [PMID 25798074]; NXF1 (BioGRID) [PMID 22658674]; PBX4 (IntAct/BioGRID) [PMID 32296183]; PICK1 (IntAct/BioGRID) [PMID 32296183]; PRKN (BioGRID) [PMID 35256949]; RHOA (BioGRID/HPRD) [PMID 12221096]; RHOB (BioGRID/HPRD) [PMID 12221096]; SHMT2 (BioGRID) [PMID 22658674]; TERF1 (IntAct/BioGRID) [PMID 32296183]; TRIM23 (IntAct/BioGRID) [PMID 25416956, 29892012, 31515488]; TRIM27 (IntAct/BioGRID) [PMID 25416956, 29892012, 31515488, 32296183]; XPO1 (BioGRID) [PMID 26673895].